microRNA set: Zeb2
Species: Rattus norvegicus
Database: miEAA, miRTarBase mature

microRNAs (8):
- rno-miR-141-3p
- rno-miR-192-5p
- rno-miR-200a-3p
- rno-miR-200b-3p
- rno-miR-200c-3p
- rno-miR-215
- rno-miR-429
- rno-miR-9a-5p
